Phenotype: abnormal adrenal gland morphology
Species: Rattus norvegicus
Database: Rat Genome Database, Mammalian Phenotype annotations
Description: any structural anomaly of the pair of endocrine glands located above the kidney that are responsible for steroid hormone secretion from the cortex and neurotransmitter (such as epinephrine and norepinephrine) secretion from the medulla
Identifier: MP:0000639
Synonyms: abnormal adrenal body morphology; abnormal adrenal morphology; abnormal suprarenal body morphology; abnormal suprarenal gland morphology
Parent terms: is a abnormal endocrine gland morphology
Child terms with annotated genes: enlarged adrenal glands (1); increased adrenal gland tumor incidence (1); abnormal adrenal cortex morphology (1); abnormal adrenal medulla morphology (1)

Genes whose perturbation gives this phenotype (1):
- Cyp11b2 (cytochrome P450, family 11, subfamily b, polypeptide 2): PMID:11832364

Further genes annotated to more specific terms (2):
Cdkn1b, Hsd11b2
